tympanosclerosis
Mus musculus, Rat Genome Database disease ontology annotations

The formation of dense connective tissue in the TYMPANIC MEMBRANE that does not necessarily cause or lead to loss of hearing.

Identifier: DOID:1214
Synonyms: intratympanic tympanosclerosis; myringoscleroses; myringosclerosis; tympanic calcification; tympanoscleroses
Parent terms: is a auditory system disease; is a tympanic membrane disease
Evidence codes: IAGP association of genotype and phenotype; ISO sequence orthology

Genes annotated directly (3):
- Cat (catalase): ISO PMID:14710000
- Tlr4 (toll-like receptor 4): ISO PMID:19398177
- Enpp1 (ectonucleotide pyrophosphatase/phosphodiesterase 1): IAGP from MouseDO
